Organism: Homo sapiens
Source: miEAA, NPInter mature

microRNAs (7):
hsa-miR-1200 hsa-miR-3151-5p hsa-miR-3197 hsa-miR-4324 hsa-miR-615-3p hsa-miR-873-5p hsa-miR-876-3p

microRNA set: KRBA1
